Organism: Rattus norvegicus
Source: Gene Ontology annotations
Aspect: biological process
Evidence codes: IMP mutant phenotype; ISO sequence orthology; ISS sequence or structural similarity

Genes annotated directly (3):
- Btk (Bruton tyrosine kinase): involved in, IMP PMID:32484067
- Ccl12 (C-C motif chemokine ligand 12): involved in, IMP PMID:24030423
- Gstp1 (glutathione S-transferase pi 1): involved in, ISS; ISO

Further genes annotated to more specific terms (101):
- Il2 (interleukin 2)
- Tnfrsf21 (TNF receptor superfamily member 21)
- Marchf7 (membrane associated ring-CH-type finger 7)
- Lilrb4 (leukocyte immunoglobulin like receptor B4)
- Ceacam1 (CEA cell adhesion molecule 1)
- Ptpn11 (protein tyrosine phosphatase, non-receptor type 11)
- Arg2 (arginase 2)
- RT1-A2 (RT1 class Ia, locus A2)
- Peli1 (pellino E3 ubiquitin protein ligase 1)
- Cd276 (Cd276 molecule)
- Rc3h1 (ring finger and CCCH-type domains 1)
- Lyn (LYN proto-oncogene, Src family tyrosine kinase)
- Ptpn6 (protein tyrosine phosphatase, non-receptor type 6)
- Pde5a (phosphodiesterase 5A)
- Glmn (glomulin, FKBP associated protein)
- Tgfb1 (transforming growth factor, beta 1)
- Pkn1 (protein kinase N1)
- Zbtb7b (zinc finger and BTB domain containing 7B)
- RT1-M3-1 (RT1 class Ib, locus M3, gene 1)
- Cd44 (CD44 molecule)
- Lgals9 (galectin 9)
- Tmem131l (transmembrane 131 like)
- Foxj1 (forkhead box J1)
- Pla2g2f (phospholipase A2, group IIF)
- Ido1 (indoleamine 2,3-dioxygenase 1)
- Arg1 (arginase 1)
- Mir185 (microRNA 185)
- Zc3h12d (zinc finger CCCH type containing 12D)
- Pawr (pro-apoptotic WT1 regulator)
- Ripor2 (RHO family interacting cell polarization regulator 2)
- Crp (C-reactive protein)
- Tnfrsf14 (TNF receptor superfamily member 14)
- Erbb2 (erb-b2 receptor tyrosine kinase 2)
- Mad1l1 (mitotic arrest deficient 1 like 1)
- Scrib (scribble planar cell polarity protein)
- Tnfrsf13b (TNF receptor superfamily member 13B)
- Vsig4 (V-set and immunoglobulin domain containing 4)
- Btla (B and T lymphocyte associated)
- Xcl1 (X-C motif chemokine ligand 1)
- Phf7 (PHD finger protein 7)
- Twsg1 (twisted gastrulation BMP signaling modulator 1)
- Tyrobp (transmembrane immune signaling adaptor Tyrobp)
- Il20rb (interleukin 20 receptor subunit beta)
- Pdcd1lg2 (programmed cell death 1 ligand 2)
- Itch (itchy E3 ubiquitin protein ligase)
- Vtcn1 (V-set domain containing T cell activation inhibitor 1)
- RT1-Bb (RT1 class II, locus Bb)
- Crtam (cytotoxic and regulatory T cell molecule)
- Cdkn2a (cyclin-dependent kinase inhibitor 2A)
- Fcgr2b (Fc gamma receptor 2B)
- Il4i1 (interleukin 4 induced 1)
- Bmp4 (bone morphogenetic protein 4)
- Prkar1a (protein kinase cAMP-dependent type I regulatory subunit alpha)
- Kng2 (kininogen 2)
- Sdc4 (syndecan 4)
- Gal (galanin and GMAP prepropeptide)
- Pla2g2d (phospholipase A2, group IID)
- Grem1 (gremlin 1, DAN family BMP antagonist)
- Spn (sialophorin)
- Prnp (prion protein)
- Cd300a (Cd300a molecule)
- Il33 (interleukin 33)
- Clec4g (C-type lectin domain family 4, member G)
- Sftpd (surfactant protein D)
- Pla2g2a (phospholipase A2 group IIA)
- Cebpb (CCAAT/enhancer binding protein beta)
- Foxp3 (forkhead box P3)
- Inpp5d (inositol polyphosphate-5-phosphatase D)
- Ihh (Indian hedgehog signaling molecule)
- Enpp3 (ectonucleotide pyrophosphatase/phosphodiesterase 3)
- RT1-Ba (RT1 class II, locus Ba)
- Pla2g5 (phospholipase A2, group V)
- Scgb1a1 (secretoglobin family 1A member 1)
- Cd24 (CD24 molecule)
- Ndfip1 (Nedd4 family interacting protein 1)
- Dlg5 (discs large MAGUK scaffold protein 5)
- Shh (sonic hedgehog signaling molecule)
- Cd274 (CD274 molecule)
- Havcr2 (hepatitis A virus cellular receptor 2)
- RT1-Db1 (RT1 class II, locus Db1)
- Prdm1 (PR/SET domain 1)
- Lgals5 (galectin 5)
- Slc4a2 (solute carrier family 4 member 2)
- Laptm5 (lysosomal protein transmembrane 5)
- Cblb (Cbl proto-oncogene B)
- Btn2a2 (butyrophilin, subfamily 2, member A2)
- Gnrh1 (gonadotropin releasing hormone 1)
- Mir181c (microRNA 181c)
- Casp3 (caspase 3)
- Gpnmb (glycoprotein nmb)
- Il10 (interleukin 10)
- Lrrc32 (leucine rich repeat containing 32)
- Dlg1 (discs large MAGUK scaffold protein 1)
- Atm (ATM serine/threonine kinase)
- Tarm1 (T cell-interacting, activating receptor on myeloid cells 1)
- Vsir (V-set immunoregulatory receptor)
- Il2ra (interleukin 2 receptor subunit alpha)
- Mnda (myeloid cell nuclear differentiation antigen)
- Lst1 (leukocyte specific transcript 1)
- Sox11 (SRY-box transcription factor 11)
- Ctla4 (cytotoxic T-lymphocyte-associated protein 4)

GO term: negative regulation of leukocyte proliferation
Any process that stops, prevents, or reduces the frequency, rate or extent of leukocyte proliferation.
Identifier: GO:0070664
Synonyms: down regulation of leukocyte proliferation; down-regulation of leukocyte proliferation; downregulation of leukocyte proliferation
Parent terms: is a negative regulation of cell population proliferation; is a regulation of leukocyte proliferation
Regulates: negatively regulates leukocyte proliferation
Child terms with annotated genes: negative regulation of mononuclear cell proliferation (98); negative regulation of mast cell proliferation (2); negative regulation of osteoclast proliferation (2); negative regulation of macrophage proliferation (1)
